# Pericytes, Breast

Organism: Mus musculus
Source: singleCellBase
Tissue: Breast

Markers, PMID 32455670 (2):
- Mcam (melanoma cell adhesion molecule)
- Rgs5 (regulator of G-protein signaling 5)

Papers: Single-Cell Transcriptomic Analysis of Tumor-Derived Fibroblasts and Normal Tissue-Resident Fibroblasts Reveals Fibroblast Heterogeneity in Breast Cancer
